hypertriglyceridemia
Homo sapiens, Harmonizome dataset GeneRIF Biological Term Annotations

A condition of elevated levels of TRIGLYCERIDES in the blood. (Experimental Factor Ontology, EFO_0004211)

Set type: biological term
Association: gene-biological term associations from literature-supported statements describing functions of genes
Measurement: association by literature curation

Genes (74):
CD36 MC4R SERPINE1 CETP SCD ANGPTL4 APOA5 GCKR GSTT1 SOD2 ACACA GAL NR0B1 CYP7B1 GPIHBP1 APOC2 FABP2 LDLR HFE CRP SREBF1 CREB3L3 SDC1 F8 ITGB2
APOA2 STAT3 GPX1 ADRB2 MLXIPL LIPH APOC3 SLC10A2 TRIB3 GSTM1 GK PON1 IL6 MTTP BMP7 VWF FABP4 CAV1 IGF1 APOL1 ACE APOC1 ICAM1 SLC25A40 CAT
ANGPTL3 PPARD COL18A1 APOE ACAT1 CRTC3 C3 PLTP ITLN1 LMF1 PPARA ITGAX LPL APOA1 OLR1 MTHFR TIMD4 INSIG1 VCAM1 RBP4 INS FOXO1 ENPP1 PPARG
